Organism: Homo sapiens
Source: Enrichr library PhenGenI Association 2021
Set type: genes mapped to variants associated with a trait
Resource: https://www.ncbi.nlm.nih.gov/gap/phegeni

Genes (510):
ACBD3, ACOXL, ACTR3B, ADAM12, ADAMTS1, ADAMTS16, ADAMTS2, ADCY2, ADCYAP1R1, ADGRA3, ADGRL4, ADRA1D, ADRA2A, AHCYP3, AHCYP5, AK8, ANGPT1, ANK3, ANKS1B, ANO5, ARHGEF12, ARHGEF3, ARMH4, ARSB, AS3MT,
ASB17, ASCC2, ASTN2, ATP2C2, ATP5F1AP4, ATP5MC2P2, ATP8B1, ATRNL1, BANK1, BCAS1, BCL11A, BCL2L1, BMP7, BMPR1B, BORCS7-ASMT, BTBD7P2, C1orf94, C5orf15, CAAP1, CACNA1C, CACNB2, CALD1, CASC11, CASC8, CCDC192,
CCDC197, CCDC91, CDH11, CDH13, CDH6, CDK10, CEP112, CEP85L, CFAP221, CFAP43, CHD1, CHMP7, CHRM3, CHRNB4, CLEC17A, CLNK, CLYBL, CNNM2, CNR1, CNTN5, CNTNAP2, CNTNAP5, COPRS, COX6CP4, CPA1,
CPA5, CPLX2, CPLX4, CREB5, CRYGC, CSMD1, CSMD2, CTAGE13P, CTSC, CUX1, CWC15, CWC22, CYCSP3, CYCSP52, DCLK1, DDX27, DKK3, DLG2, DMAC1, DNM1, DNMT3B, DPP6, DST, EDN1, EEF1A1P21,
EEF2KMT, EFCAB8, EIF3M, ELOVL6, EML6, EMP2, EPGN, EPHA4, EREG, ESRRB, ETS1, EXOC1, FAM149B1P1, FAM32EP, FAM43A, FAR2, FBXW7, FCRL5, FERMT3, FGF20, FHIT, FOXN2, FOXN3, FOXP1, FRMD1,
GABRP, GARIN3P1, GLT8D1, GLULP6, GNB1L, GOT2P1, GPC6, GPR139, GRIK1, GRIK4, GRIN2A, GRM5, GVINP2, H3-3A, HAS3, HDAC4, HINT1, HIVEP1, HLA-DMA, HLA-DMB, HLA-DQA2, HNF1B, HNRNPA1P47, HRAT17, HSP90AA4P,
HSPA8P12, HSPD1P6, HULC, IL17REL, IL1R1, IL1R2, IMMP2L, ISX, ITGA11, ITGAE, ITIH3, ITPR2, JKAMPP1, KCNIP1-OT1, KCNIP4, KCNIP4-IT1, KCTD1, KIAA2012, KIF21B, KIF5C, KIF6, KIRREL3, KIRREL3-AS3, KLF6, KMT2A,
KRT18P42, KSR2, LARGE-AS1, LIG4, LINC00316, LINC00320, LINC00473, LINC00494, LINC00559, LINC00644, LINC00707, LINC00824, LINC00898, LINC00939, LINC00971, LINC00977, LINC01029, LINC01181, LINC01182, LINC01239, LINC01298, LINC01500, LINC01947, LINC02906, LINC02907,
LMOD2, LOC100506023, LOC100507443, LOC101927062, LOC101927172, LOC101927437, LOC101927464, LOC101927967, LOC101928161, LOC101928632, LOC101928937, LOC101929156, LOC101929719, LOC102724589, LOC401040, LOC729224, LRRC7, LRRTM4, LYPLAL1, LYZL1, MAD1L1, MAN2A1, MAN2A2, MAP10, MAP1A,
MAP1B, MAP1LC3P, MAP3K5, MAP3K7, MAPRE1, MARK2P10, MATN1, MCPH1, MCTP2, MICAL2, MIR1289-2, MIR1302-1, MIR137HG, MIR3166, MIR3169, MIR3201, MIR365B, MIR3686, MIR3924, MIR4268, MIR4278, MIR4422, MIR4439, MIR4464, MIR4468,
MIR4506, MIR4510, MIR4786, MIR548AD, MIR552, MIR5702, MIR5704, MIR8084, MIR99AHG, MLLT1, MMP24, MN1, MOBP, MRM2, MRPL49P2, MRPS35P3, MSC-AS1, MSH4, MTA3, MTCO3P1, MTL3P, MTND2P10, MTND5P30, MTPN, MTUS2,
MUCL3, MYLK2, MYRFL, MYT1L, NACAP6, NALF1-IT1, NAPRT, NAV2, NBPF22P, NCKAP5, NDN, NEURL1, NLGN1, NMRAL2P, NMTRL-TAA2-1, NMU, NPM1P51, NR4A2, NRL, NT5C2, NT5DC3, NTM, NTRK3, NUAK1, NUCB1,
NUCLEOLIN, NUDT22, NYAP2, OFCC1, OR2AG2, PALB2, PALS2, PARD3B, PAWR, PBX2P1, PBX4, PCDH20, PCMTD1, PCNPP2, PDE10A, PEX7, PGAM1P13, PGBD3P1, PGBD5, PHLPP1, PITRM1-AS1, PIWIL4, PKD1L2, PKD1L3, PLEKHF2,
PLUT, POLR1H, POM121L13P, PPIAP22, PPM1F, PPP1R11, PPP1R21, PPP2R2B, PPP3CA-DT, PRDM11, PREX1, PRPF3, PSMC1P3, PTHLH, PTP4A1P4, PTPN11, PTPN14, PTPRD, PTPRG, PTPRU, PUM2, PWRN2, RAB27B, RANBP3L, RARB,
RAX, RBFOX1, REEP5, RERE, RGL1, RIPK2, RNA5SP169, RNA5SP176, RNA5SP181, RNA5SP271, RNA5SP272, RNA5SP337, RNA5SP404, RNA5SP459, RNPS1P1, RPL10AP3, RPL11P2, RPL15P22, RPL18P1, RPL18P7, RPL19P11, RPL21P119, RPL21P80, RPL21P93, RPL23AP32,
RPL23AP54, RPL23P3, RPL29P18, RPL29P19, RPL29P27, RPL29P4, RPL31P55, RPL32P35, RPL36P1, RPL39P10, RPL3P8, RPL6P5, RPL7AP12, RPL7P59, RPLP0P9, RPLP2P3, RPS14P9, RPS15AP34, RPS17P12, RPS17P8, RPS18P10, RPS24P4, RPS26P24, RPS26P56, RPS26P6,
RPS2P45, RPS3AP1, RPS3AP17, RPS3AP23, RPS3AP24, RPS9P3, RPSAP10, RPSAP23, RUNX1T1, RXRG, S1PR3, SALL3, SALL4P3, SCHLAP1, SDCBPP2, SDE2, SEL1L3, SEM1, SEMA3A, SEPHS1P2, SFMBT2, SGCEP1, SIPA1L2, SLC17A6, SLC25A5P2,
SLC35F2, SLC35F4, SLC35H1, SLC4A10, SLC67A2, SLC6A6P1, SLC9A9, SLCO5A1, SMARCA2, SMIM21, SNORC, SNORD3F, SOCS5P2, SORCS2, SOX5, SPATA33, SPINK2, SPMIP8, SPOCK3, SRIP1, SRXN1, ST13P11, ST18, ST6GALNAC3, STIP1,
STT3A, STX8, SULF2, SUMO1P1, SUPT3H, SYNE1, TAFA2, TASOR, TCF15, TCF4, TCIM, TENM4, TFEB, TGFB2, TLL1, TLL2, TMCC1P1, TMEM182, TMEM97P2, TMX3, TP53BP1, TP53I11, TPX2, TRANK1, TRC-GCA6-1,
TRIM26, TRIOBP, TRPA1, TRPS1, TRPT1, TRUB1, TSHZ2, TSN, TTLL8, TXNP2, TYRP1, UBE2V2, UFM1, UGT1A10, UGT1A8, UGT1A9, UNC5B, URB2, VLDLR-AS1, WAC-AS1, WT1-AS, XKR4, XXYLT1, YWHAZ, ZBTB8OSP2,
ZFAT, ZMAT4, ZMIZ1, ZNF385B, ZNF385D, ZNF516, ZNF544, ZNF622, ZNF804A, ZNF831

Gene list: Attention Deficit Disorder With Hyperactivity
